Organism: Homo sapiens
Source: Enrichr library PheWeb 2019
Set type: genes mapped to variants associated with a trait
Resource: http://pheweb.sph.umich.edu/

Genes (16):
AJAP1, C4orf33, CDH12, DCP2, DRC11, ECHDC1, HNRNPA1L2, HRH4, LGR5, LMX1A, LRFN5, MARCHF1, MTCL3, REEP5, SOX4, ZEB2

Set: Other complications of pregnancy NEC
